Compound: XL765
Species: Homo sapiens
Database: DGIdb

Targets (9):
- CRTC1 (CREB regulated transcription coactivator 1): inhibitor; ClearityFoundationClinicalTrial
- CRTC2 (CREB regulated transcription coactivator 2): inhibitor; ClearityFoundationClinicalTrial
- MTOR (mechanistic target of rapamycin kinase): inhibitor; CancerCommons, TALC, TdgClinicalTrial
- PIK3CA (phosphatidylinositol-4,5-bisphosphate 3-kinase catalytic subunit alpha): inhibitor; CancerCommons, ClearityFoundationBiomarkers, ClearityFoundationClinicalTrial, TALC, TdgClinicalTrial
- PIK3CB (phosphatidylinositol-4,5-bisphosphate 3-kinase catalytic subunit beta): inhibitor; ClearityFoundationClinicalTrial
- PIK3CD (phosphatidylinositol-4,5-bisphosphate 3-kinase catalytic subunit delta): inhibitor; ClearityFoundationClinicalTrial, TdgClinicalTrial
- PIK3CG (phosphatidylinositol-4,5-bisphosphate 3-kinase catalytic subunit gamma): inhibitor; ClearityFoundationClinicalTrial, TdgClinicalTrial
- PIK3R1 (phosphoinositide-3-kinase regulatory subunit 1): ClearityFoundationBiomarkers
- PTEN (phosphatase and tensin homolog): ClearityFoundationBiomarkers
